# increased circulating serum albumin level

Organism: Mus musculus
Source: Mouse Genome Informatics, Mammalian Phenotype annotations of single-gene genotypes

blood serum albumin concentration above the normal range

Genes whose perturbation gives this phenotype (95):
- 1500009L16Rik (RIKEN cDNA 1500009L16 gene): 1500009L16Rik<em1(IMPC)Mbp>/1500009L16Rik<em1(IMPC)Mbp>
- Acp6 (acid phosphatase 6, lysophosphatidic): Acp6<em1(IMPC)Hmgu>/Acp6<+>
- Agpat2 (1-acylglycerol-3-phosphate O-acyltransferase 2): Agpat2<em1(IMPC)Ccpcz>/Agpat2<+>
- Agtrap (angiotensin II, type I receptor-associated protein): Agtrap<tm1Tamk>/Agtrap<tm1Tamk> PMID:23902639
- Aim2 (absent in melanoma 2): Aim2<em1(IMPC)Ccpcz>/Aim2<em1(IMPC)Ccpcz>
- Ap5m1 (adaptor-related protein complex 5, mu 1 subunit): Ap5m1<em1(IMPC)Mbp>/Ap5m1<em1(IMPC)Mbp>
- Aqp3 (aquaporin 3): Aqp3<tm2b(EUCOMM)Wtsi>/Aqp3<tm2b(EUCOMM)Wtsi>
- Arhgef2 (Rho/Rac guanine nucleotide exchange factor 2): Arhgef2<em1(IMPC)Mbp>/Arhgef2<em1(IMPC)Mbp>
- Atg16l1 (autophagy related 16 like 1): Atg16l1<tm1a(EUCOMM)Wtsi>/Atg16l1<+>
- Atg7 (autophagy related 7): Atg7<em1(IMPC)Ccpcz>/Atg7<+>
- Atp5mg (ATP synthase membrane subunit g): Atp5mg<tm1b(EUCOMM)Hmgu>/Atp5mg<+>
- Bloc1s6 (biogenesis of lysosomal organelles complex-1, subunit 6, pallidin): Bloc1s6<em1(IMPC)Mbp>/Bloc1s6<em1(IMPC)Mbp>
- Bscl2 (BSCL2 lipid droplet biogenesis associated, seipin): Bscl2<tm1b(EUCOMM)Hmgu>/Bscl2<tm1b(EUCOMM)Hmgu>
- C1d (C1D nuclear receptor co-repressor): C1d<em1(IMPC)H>/C1d<+>
- Ccdc92 (coiled-coil domain containing 92): Ccdc92<tm1a(KOMP)Mbp>/Ccdc92<tm1a(KOMP)Mbp>
- Cd209e (CD209e antigen): Cd209e<tm1b(KOMP)Wtsi>/Cd209e<tm1b(KOMP)Wtsi>
- Cidea (cell death-inducing DNA fragmentation factor, alpha subunit-like effector A): Cidea<tm1b(EUCOMM)Hmgu>/Cidea<tm1b(EUCOMM)Hmgu>
- Clcn1 (chloride channel, voltage-sensitive 1): Clcn1<em1(IMPC)Mbp>/Clcn1<em1(IMPC)Mbp>
- Cldnd2 (claudin domain containing 2): Cldnd2<tm1b(EUCOMM)Hmgu>/Cldnd2<tm1b(EUCOMM)Hmgu>
- Cln8 (CLN8 transmembrane ER and ERGIC protein): Cln8<em1(IMPC)Mbp>/Cln8<em1(IMPC)Mbp>
- Clpp (caseinolytic mitochondrial matrix peptidase proteolytic subunit): Clpp<tm1a(EUCOMM)Wtsi>/Clpp<tm1a(EUCOMM)Wtsi>
- Cth (cystathionine gamma lyase): Cth<tm1Iish>/Cth<tm1Iish> PMID:20566639
- Cyp19a1 (cytochrome P450, family 19, subfamily a, polypeptide 1): Cyp19a1<tm1b(EUCOMM)Hmgu>/Cyp19a1<tm1b(EUCOMM)Hmgu>
- Dcun1d5 (defective in cullin neddylation 1 domain containing 5): Dcun1d5<em1(IMPC)H>/Dcun1d5<em1(IMPC)H>
- Dmd (dystrophin, muscular dystrophy): Dmd<em1(IMPC)Hmgu>/Dmd<em1(IMPC)Hmgu>
- Dsg1c (desmoglein 1 gamma): Dsg1c<em1(IMPC)Mbp>/Dsg1c<em1(IMPC)Mbp>
- Duox2 (dual oxidase 2): Duox2<em1(IMPC)Mbp>/Duox2<em1(IMPC)Mbp>
- Duoxa2 (dual oxidase maturation factor 2): Duoxa2<tm1b(KOMP)Wtsi>/Duoxa2<tm1b(KOMP)Wtsi>
- Dusp18 (dual specificity phosphatase 18): Dusp18<em1(IMPC)J>/Dusp18<em1(IMPC)J>
- Ebf1 (early B cell factor 1): Ebf1<em1(IMPC)Mbp>/Ebf1<+>
- Eftud2 (elongation factor Tu GTP binding domain containing 2): Eftud2<tm1b(KOMP)Wtsi>/Eftud2<+>
- Eif2ak2 (eukaryotic translation initiation factor 2-alpha kinase 2): Eif2ak2<em1(IMPC)Mbp>/Eif2ak2<em1(IMPC)Mbp>
- Exoc3l2 (exocyst complex component 3-like 2): Exoc3l2<em1(IMPC)J>/Exoc3l2<+>
- F2 (coagulation factor II): F2<tm1b(EUCOMM)Hmgu>/F2<+>
- Fas (Fas cell surface death receptor): Fas<lpr>/Fas<lpr>
- Ferry3 (FERRY endosomal RAB5 effector complex subunit 3): D6Wsu163e<tm1b(EUCOMM)Wtsi>/D6Wsu163e<tm1b(EUCOMM)Wtsi>
- Fgf2 (fibroblast growth factor 2): Fgf2<tm1b(EUCOMM)Wtsi>/Fgf2<tm1b(EUCOMM)Wtsi>
- Flnb (filamin, beta): Flnb<tm1b(KOMP)Wtsi>/Flnb<+>
- Gfi1b (growth factor independent 1B): Gfi1b<tm1b(EUCOMM)Hmgu>/Gfi1b<+>
- Ghr (growth hormone receptor): Ghr<tm1Jjk>/Ghr<tm1Jjk> PMID:15138153
- Gnl2 (guanine nucleotide binding protein nucleolar 2): Gnl2<em1(IMPC)Ccpcz>/Gnl2<+>
- Gria1 (glutamate receptor, ionotropic, AMPA1 (alpha 1)): Gria1<em1(IMPC)H>/Gria1<em1(IMPC)H>
- Gstm5 (glutathione S-transferase, mu 5): Gstm5<em1(IMPC)Mbp>/Gstm5<em1(IMPC)Mbp>
- Gtf2a1l (general transcription factor IIA, 1-like): Gtf2a1l<em1(IMPC)J>/Gtf2a1l<em1(IMPC)J>
- Hint2 (histidine triad nucleotide binding protein 2): Hint2<tm1.1Geno>/Hint2<tm1.1Geno> PMID:22961760
- Hipk4 (homeodomain interacting protein kinase 4): Hipk4<tm1b(KOMP)Mbp>/Hipk4<tm1b(KOMP)Mbp>
- Ibtk (inhibitor of Bruton agammaglobulinemia tyrosine kinase): Ibtk<em1(IMPC)Hmgu>/Ibtk<em1(IMPC)Hmgu>
- Ift43 (intraflagellar transport 43): Ift43<tm1b(EUCOMM)Hmgu>/Ift43<+>
- Itga1 (integrin alpha 1): Itga1<tm1Gdnr>/Itga1<tm1Gdnr> PMID:15277235
- Itsn1 (intersectin 1 (SH3 domain protein 1A)): Itsn1<em1(IMPC)H>/Itsn1<em1(IMPC)H>
- Kcnh6 (potassium voltage-gated channel, subfamily H (eag-related), member 6): Kcnh6<tm1.1(KOMP)Vlcg>/Kcnh6<tm1.1(KOMP)Vlcg>
- Kctd1 (potassium channel tetramerisation domain containing 1): Kctd1<Mhdahst014>/Kctd1<+> PMID:28818080
- Kdm4c (lysine (K)-specific demethylase 4C): Kdm4c<tm1a(KOMP)Wtsi>/Kdm4c<+>
- Kiss1r (KISS1 receptor): Kiss1r<tm1.1Lex>/Kiss1r<tm1.1Lex> PMID:22067321
- Kptn (kaptin): Kptn<tm1a(EUCOMM)Wtsi>/Kptn<tm1a(EUCOMM)Wtsi>
- Lancl3 (LanC lantibiotic synthetase component C-like 3 (bacterial)): Lancl3<em1(IMPC)H>/Y
- Lepr (leptin receptor): Lepr<tm1b(EUCOMM)Wtsi>/Lepr<tm1b(EUCOMM)Wtsi>
- Lsm8 (LSM8 homolog, U6 small nuclear RNA associated): Lsm8<em1(IMPC)Mbp>/Lsm8<+>
- Ltk (leukocyte tyrosine kinase): Ltk<em1(IMPC)H>/Ltk<em1(IMPC)H>
- Mcf2l (mcf.2 transforming sequence-like): Mcf2l<tm1a(EUCOMM)Hmgu>/Mcf2l<tm1a(EUCOMM)Hmgu>
- Mipep (mitochondrial intermediate peptidase): Mipep<em1(IMPC)Mbp>/Mipep<+>
- Mpnd (MPN domain containing): Mpnd<em1(IMPC)J>/Mpnd<em1(IMPC)J>
- Ndfip2 (Nedd4 family interacting protein 2): Ndfip2<tm1b(EUCOMM)Hmgu>/Ndfip2<tm1b(EUCOMM)Hmgu>
- Nr0b1 (nuclear receptor subfamily 0, group B, member 1): Nr0b1<em2(IMPC)Wtsi>/Y
- Nrgn (neurogranin): Nrgn<em1(IMPC)H>/Nrgn<em1(IMPC)H>
- Nsg2 (neuron specific gene family member 2): Nsg2<em1(IMPC)Kmpc>/Nsg2<em1(IMPC)Kmpc>
- Or9g4 (olfactory receptor family 9 subfamily G member 4): Or9g4<em1(IMPC)Mbp>/Or9g4<em1(IMPC)Mbp>
- Park7 (Parkinson disease (autosomal recessive, early onset) 7): Park7<em1(IMPC)H>/Park7<em1(IMPC)H>
- Pitpnc1 (phosphatidylinositol transfer protein, cytoplasmic 1): Pitpnc1<em1(IMPC)Kmpc>/Pitpnc1<em1(IMPC)Kmpc>
- Pllp (plasma membrane proteolipid): Pllp<tm1(KOMP)Vlcg>/Pllp<tm1(KOMP)Vlcg>
- Rab33a (RAB33A, member RAS oncogene family): Rab33a<em1(IMPC)H>/Y
- Rexo2 (RNA exonuclease 2): Rexo2<tm1b(EUCOMM)Wtsi>/Rexo2<+>
- Rras (RAS oncogene related): Rras<em1(IMPC)H>/Rras<em1(IMPC)H>
- Rsad2 (radical S-adenosyl methionine domain containing 2): Rsad2<em1(IMPC)H>/Rsad2<em1(IMPC)H>
- Selenbp1 (selenium binding protein 1): Selenbp1<tm1Hyama>/Selenbp1<tm1Hyama> PMID:23500078
- Senp3 (SUMO/sentrin specific peptidase 3): Senp3<tm1(NCOM)Cmhd>/Senp3<+>
- Sh3rf3 (SH3 domain containing ring finger 3): Sh3rf3<em1(IMPC)J>/Sh3rf3<em1(IMPC)J>
- Sirt4 (sirtuin 4): Sirt4<tm1b(EUCOMM)Hmgu>/Sirt4<tm1b(EUCOMM)Hmgu>
- Slc15a3 (solute carrier family 15, member 3): Slc15a3<tm1b(KOMP)Wtsi>/Slc15a3<tm1b(KOMP)Wtsi>
- Slc5a10 (solute carrier family 5 (sodium/glucose cotransporter), member 10): Slc5a10<tm1Csk>/Slc5a10<tm1Csk> PMID:23451068
- Smc6 (structural maintenance of chromosomes 6): Smc6<tm1b(EUCOMM)Hmgu>/Smc6<+>
- Sst (somatostatin): Sst<tm1b(KOMP)Wtsi>/Sst<tm1b(KOMP)Wtsi>
- Syt17 (synaptotagmin XVII): Syt17<tm1b(KOMP)Wtsi>/Syt17<tm1b(KOMP)Wtsi>
- tm (tremulous): tm/tm PMID:13787376
- Tmem167 (transmembrane protein 167): Tmem167<tm1a(EUCOMM)Hmgu>/Tmem167<+>
- Trnt1 (tRNA nucleotidyl transferase, CCA-adding, 1): Trnt1<tm1a(EUCOMM)Hmgu>/Trnt1<+>
- Ubac1 (ubiquitin associated domain containing 1): Ubac1<em1(IMPC)J>/Ubac1<em1(IMPC)J>
- Ubl4b (ubiquitin-like 4B): Ubl4b<em1(IMPC)Ccpcz>/Ubl4b<em1(IMPC)Ccpcz>
- Vps37b (vacuolar protein sorting 37B): Vps37b<em1(IMPC)H>/Vps37b<em1(IMPC)H>
- Zc3h4 (zinc finger CCCH-type containing 4): Zc3h4<em1(IMPC)Mbp>/Zc3h4<+>
- Zcchc3 (zinc finger, CCHC domain containing 3): Zcchc3<em1(IMPC)J>/Zcchc3<em1(IMPC)J>
- Zfp54 (zinc finger protein 54): Zfp54<em1(IMPC)Wtsi>/Zfp54<em1(IMPC)Wtsi>
- Zfp579 (zinc finger protein 579): Zfp579<em1(IMPC)J>/Zfp579<em1(IMPC)J>
- Zfp691 (zinc finger protein 691): Zfp691<em1(IMPC)J>/Zfp691<em1(IMPC)J>
- Zfp760 (zinc finger protein 760): Zfp760<tm1a(EUCOMM)Hmgu>/Zfp760<+>

Identifier: MP:0002965
Synonyms: hyperalbuminaemia; hyperalbuminemia
Parent terms: is a abnormal circulating serum albumin level; is a increased circulating protein level
